# aldehyde metabolic process

Organism: Candida parapsilosis CDC317
Source: Gene Ontology annotations
Aspect: biological process
Evidence codes: IEA electronic annotation

The chemical reactions and pathways involving aldehydes, any organic compound with the formula R-CH=O, as carried out by individual cells.

Genes annotated directly (1):
- CPAR2_702980 (uncharacterized protein): acts upstream of or within, IEA

Further genes annotated to more specific terms (6):
CPAR2_701460, BUD16, SNO1, RKI1, CPAR2_602630, SNZ1

Identifier: GO:0006081
Synonyms: aldehyde metabolism; alkanal metabolic process; alkanal metabolism
Parent terms: is a metabolic process
Child terms with annotated genes: glyceraldehyde-3-phosphate metabolic process (1); pyridoxal metabolic process (1); pyridoxal 5'-phosphate metabolic process (4); aldehyde biosynthetic process (5)
